Gene list: Vertigo, Paroxysmal
Species: Homo sapiens
Database: Harmonizome dataset DisGeNET Gene-Phenotype Associations
Link: https://www.disgenet.org/browser/0/1/0/C0522357
Set type: phenotype
Association: gene-phenotype associations curated from genetic association studies
Measurement: genetic association by data aggregation from genome-wide association and other genetic association studies

Genes (16):
- KIF1B (kinesin family member 1B)
- MDH2 (malate dehydrogenase 2)
- DLST (dihydrolipoamide S-succinyltransferase)
- SDHD (succinate dehydrogenase complex subunit D)
- SLC25A11 (solute carrier family 25 member 11)
- RET (ret proto-oncogene)
- VHL (von Hippel-Lindau tumor suppressor)
- TMEM127 (transmembrane protein 127)
- SDHB (succinate dehydrogenase complex iron sulfur subunit B)
- MAX (MYC associated transcriptional regulator X)
- SDHA (succinate dehydrogenase complex flavoprotein subunit A)
- CACNA1A (calcium voltage-gated channel subunit alpha1 A)
- SDHAF2 (succinate dehydrogenase complex assembly factor 2)
- FH (fumarate hydratase)
- SDHC (succinate dehydrogenase complex subunit C)
- COCH (cochlin)
